SPINT2 (Homo sapiens): relations recorded in curated interaction databases

SPINT2 interacts with ABCA3 (BioGRID) [PMID 26186194]; ACVR1B (BioGRID) [PMID 26186194, 33961781]; ALG5 (BioGRID) [PMID 26186194]; APP (BioGRID) [PMID 21832049]; ARFGEF1 (BioGRID) [PMID 26186194]; ARL6IP6 (IntAct/BioGRID) [PMID 28514442]; ASPHD2 (IntAct/BioGRID) [PMID 26186194, 28514442, 33961781]; ATP12A (IntAct/BioGRID) [PMID 26186194, 28514442, 33961781]; ATP2A3 (IntAct/BioGRID) [PMID 26186194, 28514442, 33961781]; ATP8B2 (IntAct/BioGRID) [PMID 26186194, 28514442, 33961781]; BAG3 (IntAct/BioGRID) [PMID 26186194, 28514442, 33961781]; CA9 (BioGRID) [PMID 28692057]; CCDC6 (BioGRID) [PMID 32062451]; CCZ1 (BioGRID) [PMID 26186194, 28514442, 33961781]; CCZ1B (IntAct/BioGRID) [PMID 26186194, 28514442, 33961781]; CDC20 (BioGRID) [PMID 26186194]; CDKAL1 (BioGRID) [PMID 33961781]; CENPH (BioGRID) [PMID 33961781]; CHD8 (IntAct/BioGRID) [PMID 26186194, 28514442]; CKAP5 (IntAct/BioGRID) [PMID 26186194, 28514442, 33961781]; CLEC4D (BioGRID) [PMID 34709727]; CLEC4E (BioGRID) [PMID 34709727]; CMTM6 (BioGRID) [PMID 26186194]; CNTNAP1 (IntAct/BioGRID) [PMID 26186194, 28514442, 33961781]; COLEC10 (HPRD) [PMID 16236267].
SPINT2 interacts with CTSB (HPRD) [PMID 16364318]; CTSL (BioGRID) [PMID 34709727]; CTU1 (BioGRID) [PMID 26186194]; CUL3 (BioGRID) [PMID 35563538]; CUL7 (BioGRID) [PMID 24711643]; CYBA (BioGRID) [PMID 33961781]; CYP51A1 (IntAct/BioGRID) [PMID 26186194, 28514442, 33961781]; DAGLB (IntAct/BioGRID) [PMID 26186194, 28514442, 33961781]; DCAF4 (BioGRID) [PMID 30945288]; DHRS7 (IntAct/BioGRID) [PMID 26186194, 28514442, 33961781]; DIP2A (BioGRID) [PMID 26186194]; DNAJC16 (BioGRID) [PMID 26186194, 33961781]; DPH1 (IntAct/BioGRID) [PMID 26186194, 28514442, 33961781]; DPP4 (BioGRID) [PMID 34709727]; EGFL7 (IntAct/BioGRID) [PMID 26186194, 28514442, 33961781]; ELF2 (IntAct/BioGRID) [PMID 26186194, 28514442, 33961781]; ENTREP3 (IntAct/BioGRID) [PMID 26186194, 28514442, 33961781]; EPHX1 (IntAct/BioGRID) [PMID 26186194, 28514442, 33961781]; FAM131B (BioGRID) [PMID 26186194, 28514442, 33961781]; FIRRM (IntAct/BioGRID) [PMID 26186194, 28514442, 33961781]; FNDC3A (IntAct/BioGRID) [PMID 26186194, 28514442, 33961781]; FNDC3B (IntAct/BioGRID) [PMID 26186194, 28514442, 33961781]; FRMD5 (IntAct/BioGRID) [PMID 26186194, 28514442, 33961781]; GOLGA5 (IntAct/BioGRID) [PMID 26186194, 28514442, 33961781]; GPN3 (IntAct/BioGRID) [PMID 28514442].
SPINT2 interacts with GTPBP3 (IntAct/BioGRID) [PMID 26186194, 28514442, 33961781]; HGFAC (IntAct/BioGRID/HPRD) [PMID 9346890, 28514442, 33961781]; HMGCR (BioGRID) [PMID 26186194]; IFITM1 (BioGRID) [PMID 34709727]; IFITM3 (BioGRID) [PMID 34709727]; ILK (IntAct/BioGRID) [PMID 25852190]; IQCB1 (IntAct/BioGRID) [PMID 26186194, 28514442, 33961781]; ITIH2 (BioGRID) [PMID 8601712]; ITIH3 (HPRD) [PMID 9359851]; ITPRIPL1 (IntAct/BioGRID) [PMID 26186194, 28514442, 33961781]; KIF14 (IntAct/BioGRID) [PMID 26186194, 28514442, 33961781]; KLHL22 (BioGRID) [PMID 33961781]; KLHL26 (BioGRID) [PMID 26186194]; KLK11 (BioGRID) [PMID 33961781]; LEMD3 (IntAct/BioGRID) [PMID 26186194, 28514442, 33961781]; LIN54 (IntAct/BioGRID) [PMID 26186194, 28514442, 33961781]; LMBR1L (BioGRID) [PMID 31073040]; LMF1 (BioGRID) [PMID 26186194]; LRIF1 (IntAct/BioGRID) [PMID 26186194, 28514442, 33961781]; LRP10 (IntAct/BioGRID) [PMID 26186194, 28514442, 33961781]; LRP12 (IntAct/BioGRID) [PMID 26186194, 28514442, 33961781]; LSR (IntAct/BioGRID) [PMID 26186194, 28514442, 33961781]; MAD2L2 (BioGRID) [PMID 30022168]; MAP7D3 (IntAct/BioGRID) [PMID 26186194, 28514442]; MEP1B (IntAct) [PMID 27180358].
SPINT2 interacts with MON2 (BioGRID) [PMID 33961781]; MOSPD2 (IntAct/BioGRID) [PMID 26186194, 28514442, 33961781]; MOV10 (BioGRID) [PMID 22658674]; MTARC1 (IntAct/BioGRID) [PMID 28514442, 33961781]; MZT2B (IntAct/BioGRID) [PMID 26186194, 28514442, 33961781]; NCAPD3 (BioGRID) [PMID 26186194]; NDC1 (BioGRID) [PMID 26186194]; NFRKB (IntAct/BioGRID) [PMID 26186194, 28514442, 33961781]; NOP9 (IntAct/BioGRID) [PMID 26186194, 28514442, 33961781]; NUS1 (IntAct/BioGRID) [PMID 26186194, 28514442, 33961781]; OCRL (BioGRID) [PMID 26186194]; OSBPL8 (BioGRID) [PMID 26186194]; PCM1 (BioGRID) [PMID 32062451]; PI4K2B (IntAct/BioGRID) [PMID 26186194, 28514442]; PKMYT1 (IntAct/BioGRID) [PMID 26186194, 28514442, 33961781]; POLE2 (BioGRID) [PMID 26186194]; POM121 (IntAct/BioGRID) [PMID 26186194, 28514442, 33961781]; POM121C (BioGRID) [PMID 26186194, 28514442, 33961781]; PRR14 (IntAct/BioGRID) [PMID 26186194, 28514442, 33961781]; PRSS8 (BioGRID) [PMID 33961781]; PTPRA (BioGRID) [PMID 32062451]; RAB5IF (IntAct/BioGRID) [PMID 26186194, 28514442]; RET (BioGRID) [PMID 32062451]; RETSAT (IntAct/BioGRID) [PMID 26186194, 28514442, 33961781]; RHOH (BioGRID) [PMID 31871319].
SPINT2 interacts with RHOJ (BioGRID) [PMID 31871319]; RHOU (BioGRID) [PMID 31871319]; RNF13 (IntAct/BioGRID) [PMID 28514442]; RPS7 (BioGRID) [PMID 26186194]; SACM1L (BioGRID) [PMID 26186194, 33961781]; SCARF2 (IntAct/BioGRID) [PMID 28514442, 33961781]; SEC22A (BioGRID) [PMID 26186194, 33961781]; SEC61B (BioGRID) [PMID 32788342]; SLC27A3 (IntAct/BioGRID) [PMID 26186194, 28514442, 33961781]; SLC30A7 (BioGRID) [PMID 26186194, 33961781]; SLC35F5 (IntAct/BioGRID) [PMID 26186194, 28514442, 33961781]; SLC39A10 (IntAct/BioGRID) [PMID 26186194, 28514442, 33961781]; SLC39A3 (BioGRID) [PMID 33961781]; SLC39A6 (IntAct/BioGRID) [PMID 26186194, 28514442, 33961781]; SMC2 (BioGRID) [PMID 26186194]; SMIM22 (IntAct) [PMID 29765154]; SND1 (BioGRID) [PMID 33961781]; SPTLC2 (IntAct/BioGRID) [PMID 26186194, 28514442, 33961781]; SREBF2 (BioGRID) [PMID 26186194]; ST14 (BioGRID) [PMID 33961781]; TAF6L (IntAct/BioGRID) [PMID 26186194, 28514442, 33961781]; TBC1D15 (IntAct/BioGRID) [PMID 26186194, 28514442, 33961781]; TBC1D9B (IntAct/BioGRID) [PMID 26186194, 28514442, 33961781]; TBL2 (BioGRID) [PMID 26186194, 33961781]; TEX264 (IntAct/BioGRID) [PMID 26186194, 28514442].
SPINT2 interacts with THAP11 (IntAct/BioGRID) [PMID 26186194, 28514442]; TIGD5 (IntAct/BioGRID) [PMID 26186194, 28514442, 33961781]; TMEM214 (BioGRID) [PMID 26186194]; TMPRSS2 (BioGRID) [PMID 34709727]; TMUB1 (BioGRID) [PMID 26186194]; TSC2 (BioGRID) [PMID 26186194]; TUBG1 (BioGRID) [PMID 23443559]; TUBGCP2 (IntAct/BioGRID) [PMID 26186194, 28514442, 33961781]; TYW1 (IntAct/BioGRID) [PMID 26186194, 28514442, 33961781]; UBR3 (IntAct/BioGRID) [PMID 26186194, 28514442, 33961781]; UPK3BL1 (IntAct/BioGRID) [PMID 26186194, 28514442, 33961781]; USP33 (IntAct/BioGRID) [PMID 26186194, 28514442, 33961781]; VANGL2 (IntAct/BioGRID) [PMID 26186194, 28514442, 33961781]; VRK2 (IntAct/BioGRID) [PMID 26186194, 28514442, 33961781]; WDR44 (BioGRID) [PMID 26186194]; ZDHHC13 (IntAct/BioGRID) [PMID 26186194, 28514442, 33961781]; ZDHHC18 (IntAct/BioGRID) [PMID 26186194, 28514442, 33961781]; ZNF696 (IntAct/BioGRID) [PMID 26186194, 28514442].